Organism: Homo sapiens
Source: miEAA, NPInter mature

microRNAs (60):
hsa-miR-1182 hsa-miR-1207-3p hsa-miR-1249-3p hsa-miR-1252-5p hsa-miR-1258 hsa-miR-1266-5p hsa-miR-1302 hsa-miR-1321 hsa-miR-138-2-3p hsa-miR-143-3p hsa-miR-148a-3p hsa-miR-148b-3p hsa-miR-152-3p hsa-miR-1825 hsa-miR-190a-5p hsa-miR-1914-3p hsa-miR-198 hsa-miR-218-1-3p hsa-miR-223-3p hsa-miR-27b-3p hsa-miR-302a-3p hsa-miR-302b-3p hsa-miR-302c-3p hsa-miR-302d-3p hsa-miR-302e
hsa-miR-30e-3p hsa-miR-3126-3p hsa-miR-3127-5p hsa-miR-3154 hsa-miR-3155a hsa-miR-3162-5p hsa-miR-3173-3p hsa-miR-3179 hsa-miR-3185 hsa-miR-3187-3p hsa-miR-3202 hsa-miR-335-3p hsa-miR-365a-3p hsa-miR-372-3p hsa-miR-373-3p hsa-miR-4276 hsa-miR-4298 hsa-miR-449b-3p hsa-miR-510-5p hsa-miR-512-3p hsa-miR-520a-3p hsa-miR-520b-3p hsa-miR-520c-3p hsa-miR-520d-3p hsa-miR-520e-3p
hsa-miR-520f-3p hsa-miR-525-3p hsa-miR-548s hsa-miR-576-3p hsa-miR-588 hsa-miR-601 hsa-miR-613 hsa-miR-615-3p hsa-miR-651-5p hsa-miR-765

microRNA set: UBXN1
